Organism: Homo sapiens
Source: Gene Ontology annotations
Aspect: biological process
Evidence codes: IBA biological aspect of ancestor; IDA direct assay; IEA electronic annotation; IMP mutant phenotype; ISS sequence or structural similarity; NAS non-traceable author statement; TAS traceable author statement

Genes annotated directly (23):
- ARFGEF2 (ARF guanine nucleotide exchange factor 2): involved in, IMP PMID:17276987; IBA
- ARL3 (ARF like GTPase 3): involved in, ISS; IEA
- CCDC22 (CCC complex scaffolding subunit CCDC22): involved in, IMP PMID:25355947
- CCDC93 (CCC complex scaffolding subunit CCDC93): involved in, IMP PMID:25355947; IBA
- COMMD1 (copper metabolism domain containing 1): involved in, IMP PMID:25355947
- EXOC2 (exocyst complex component 2): involved in, IMP PMID:32639540
- EXOC4 (exocyst complex component 4): involved in, IEA
- EXOC6 (exocyst complex component 6): involved in, IEA
- EXOC6B (exocyst complex component 6B): involved in, IEA
- GGA1 (golgi associated, gamma adaptin ear containing, ARF binding protein 1): involved in, IBA; IEA
- GOLGA7 (golgin A7): acts upstream of or within, IDA PMID:14522980
- GOPC (golgi associated PDZ and coiled-coil motif containing): involved in, NAS PMID:11707463
- LLGL1 (LLGL scribble cell polarity complex component 1): involved in, ISS; IBA
- OSBPL5 (oxysterol binding protein like 5): involved in, NAS PMID:10588946
- RAB10 (RAB10, member RAS oncogene family): involved in, ISS
- RAB13 (RAB13, member RAS oncogene family): involved in, IDA PMID:35343654
- RAB3IP (RAB3A interacting protein): involved in, TAS PMID:17574030
- RABEP1 (rabaptin, RAB GTPase binding effector protein 1): involved in, ISS; IBA; IEA
- SEC16A (SEC16 homolog A, endoplasmic reticulum export factor): involved in, IMP (has input CFTR) PMID:28067262
- SORT1 (sortilin 1): involved in, IMP (has input SLC2A4; occurs in adipocyte) PMID:15992544; IEA
- STEAP2 (STEAP2 metalloreductase): involved in, IDA PMID:12095985
- TM9SF4 (transmembrane 9 superfamily member 4): acts upstream of or within positive effect, IMP PMID:25999474 | acts upstream of positive effect, IMP PMID:25999474
- VPS35L (VPS35 endosomal protein sorting factor like): involved in, IMP PMID:25355947

Genes annotated directly: involved in, IBA (7):
- STXBP5 (syntaxin binding protein 5)
- GGA2 (golgi associated, gamma adaptin ear containing, ARF binding protein 2)
- GGA3 (golgi associated, gamma adaptin ear containing, ARF binding protein 3)
- EXOC1 (exocyst complex component 1)
- EXOC8 (exocyst complex component 8)
- STXBP5L (syntaxin binding protein 5L)
- LLGL2 (LLGL scribble cell polarity complex component 2)

Further genes annotated to more specific terms (27):
AMN, ANK3, ARFRP1, BBS1, BBS2, BLZF1, CEP19, GOLGA4, GOLPH3, GOLPH3L, KIF13A, KRT18, MACF1, NSF, OPTN, PHAF1, PREPL, RAB11A, RAB11FIP3, RAB26, RAB31, RAB34, SPTBN1, SYS1, VAMP2,
VAMP5, VAMP7

GO term: Golgi to plasma membrane transport
The directed movement of substances from the Golgi to the plasma membrane in transport vesicles that move from the trans-Golgi network to the plasma membrane. Golgi to plasma membrane transport precedes exocytosis.
Identifier: GO:0006893
Synonyms: Golgi to plasma membrane vesicle-mediated transport
Parent terms: is a post-Golgi vesicle-mediated transport; is a vesicle-mediated transport to the plasma membrane
Child terms with annotated genes: Golgi to plasma membrane protein transport (31); trans-Golgi to periciliary membrane compartment transport (1)
